Organism: Macaca mulatta
Source: Gene Ontology annotations
Aspect: biological process
Evidence codes: IEA electronic annotation

Genes annotated directly (3):
- LOC714190 (poliovirus receptor homolog): involved in, IEA
- NECTIN2 (nectin cell adhesion molecule 2): involved in, IEA
- PVR (PVR cell adhesion molecule): involved in, IEA

GO term: susceptibility to T cell mediated cytotoxicity
The process of causing a cell to become susceptible to T cell mediated cytotoxicity.
Identifier: GO:0060370
Parent terms: is a positive regulation of T cell mediated cytotoxicity
